resistance to chemicals: decreased (cercosporamide)
Saccharomyces cerevisiae S288C, Saccharomyces Genome Database phenotype annotations

Parent terms: is a resistance to chemicals: decreased

Genes whose perturbation gives this phenotype (1):
- SMI1 (Smi1p): reduction of function, classical genetics PMID:8289782
